Organism: Caenorhabditis elegans
Source: WormBase anatomy annotations

Genes expressed here (10):
- ahr-1 (Aryl hydrocarbon receptor protein 1): WBPaper00013450 | enriched, WBPaper00065841
- che-7 (Innexin): WBPaper00034741
- exc-7 (RRM domain-containing protein): WBPaper00058767
- glc-3 (Ig-like domain-containing protein): WBPaper00060815
- gpa-16 (Guanine nucleotide-binding protein alpha-16 subunit): WBPaper00003465 | enriched, WBPaper00065841
- lin-41 (Protein lin-41): WBPaper00061922
- mbr-1 (Mblk-1-related factor 1): WBPaper00060815
- pdf-1 (Pigment dispersing factor homolog pdf-1): WBPaper00060815
- unc-86 (Transcription factor unc-86): WBPaper00001357; WBPaper00060123; WBPaper00060815 | enriched, WBPaper00065841
- unc-9 (Innexin;Innexin unc-9): WBPaper00034741

Genes expressed here: WBPaper00060123 (16):
- ceh-100 (Homeobox domain-containing protein)
- ceh-21 (Homeobox protein ceh-21)
- ceh-27 (Homeobox domain-containing protein)
- ceh-30 (Homeobox protein ceh-30)
- ceh-38 (Homeobox protein ceh-38;One cut domain family member)
- ceh-39 (Homeobox protein ceh-39)
- ceh-41 (Homeobox domain-containing protein)
- ceh-44 (Homeobox protein cut-like ceh-44)
- ceh-48 (One cut domain family member)
- ceh-58 (Homeobox domain-containing protein)
- ceh-74 (Homeobox domain-containing protein)
- ceh-82 (Homeobox domain-containing protein)
- ceh-88 (Homeobox domain-containing protein)
- ceh-89 (Homeodomain-only protein)
- ttx-1 (Homeobox protein ttx-1)
- zag-1 (Zinc finger E-box-binding homeobox protein zag-1)

Genes expressed here: enriched, WBPaper00065841 (378):
abcx-1, acp-2, aexr-2, agmo-1, AH9.4, alr-1, arcp-1, arl-13, arl-3, arl-7, arrd-28, attf-6, B0034.1, B0205.13, B0205.14, B0507.3, B0563.7, bbs-1, bbs-4, bbs-5, bbs-8, BE10.7, best-23, bgnt-1.2, bug-1,
C01C4.3, C01H6.3, C02B8.3, C03A3.1, C03A3.3, C03A3.9, C05C12.6, C07A4.2, C17H12.33, C27A2.8, C31B8.2, C33B4.4, C35A11.4, C43H6.6, C44H4.8, C50D2.2, C52B9.10, C54E10.3, cdh-12, cdka-1, cdkl-1, ceph-41, cepr-104.3, cest-27, cest-9.2,
chaf-1, che-11, che-2, che-3, chkr-2, cil-7, cla-1, clec-92, cng-1, cnnm-1, cogc-5, col-115, cpin-1, cpt-5, cutl-19, cutl-26, cylc-2, D1022.15, D1022.17, D2007.2, ddr-2, deg-1, del-2, del-4, del-8,
dgk-3, dgk-5, die-1, dmsr-5, dop-5, dyf-1, dyf-11, dyf-18, dyf-3, dyf-6, dyf-7, dzpr-1, E01G6.2, E04F6.10, eat-4, edc-3, egl-13, elp-1, exp-2, F01D5.8, F01E11.3, F10E9.1, F13D12.10, F13H6.5, F15G9.6,
F16C3.2, F16C3.3, F16C3.4, F16F9.4, F19C7.8, F19D8.2, F20A1.2, F20D6.8, F21C10.3, F30A10.2, F31B12.3, F33E11.2, F38B6.6, F40H3.15, F40H3.3, F40H6.6, F42A9.9, F43G9.13, F46B6.2, F46F2.5, F49E12.10, F49E12.7, F49E12.8, F49H12.3, F49H12.4,
F52D10.2, F52H2.3, F56A11.4, F57C9.6, F57H12.5, F58B4.2, F58F9.10, F58F9.11, F58H1.7, F59G1.4, fbxl-5, flh-3, flp-14, flp-16, flp-20, flp-21, flp-4, flp-5, fmi-1, fmil-1, folt-3, frpr-10, frpr-11, frpr-12, frpr-3,
frpr-8, gab-1, gcy-25, gcy-32, gcy-33, gcy-34, gcy-35, gcy-36, gcy-37, glb-10, glb-29, glb-3, glb-4, glb-5, gly-12, gmap-2, gnrr-2, H01G02.3, H09F14.1, H10D18.6, hex-1, hot-1, hot-3, hot-4, hst-3.1,
ift-139, ift-20, ift-74, ift-81, ifta-1, ifta-2, igcm-4, ins-18, jbts-14, jip-1, K02E11.14, K04A8.2, K06A4.6, K06A4.8, klp-7, klu-1, klu-2, kvs-2, kvs-4, lad-2, lgc-10, lgc-12, lgc-37, lgc-38, lgc-40,
lgc-41, lgc-49, lin-39, linc-136, linc-19, linc-25, linc-38, linc-40, linc-85, lron-15, M01G12.9, M01H9.4, M03B6.1, M176.15, mab-21, mam-2, mapk-15, mec-1, mec-10, mec-12, mec-14, mec-17, mec-18, mec-19, mec-2,
mec-3, mec-4, mec-7, mec-9, mig-13, mig-39, mks-2, mks-3, mks-5, mks-6, mlck-1, mlt-2, mnm-2, mom-5, mps-1, msrp-7, mtd-1, mtm-6, ncx-5, nekl-4, nep-2, nep-21, nex-4, nlp-43, nlp-46,
nlp-47, nlp-50, nlp-53, nlp-55, nlp-59, nlp-63, nlp-68, nlp-99, nphp-2, npr-1, npr-17, npr-39, npr-44, nssp-13, nssp-14, nssp-2, nssp-28, nssp-3, nssp-37, nssp-45, nssp-51, nssp-6, nssp-65, nssp-7, nssp-76,
nssp-88, octr-1, osm-1, osm-5, osm-6, pcrg-1, pde-1, pde-5, pdl-1, pgp-6, pgp-9, pifk-1B, poml-1, pqn-62, ptl-1, ptp-8, ptr-5, R03H4.8, R07A4.2, R105.1, R10E12.2, R11F4.2, R12B2.8, rbf-1, rga-6,
rgef-1, rig-1, rnp-9, rpi-1, scd-2, shk-1, snb-2, snt-2, snt-6, sprr-2, srab-12, sre-4, sre-45, srg-25, srh-146, sro-1, srv-24, ssr-2, stg-1, sulp-1, sup-12, T02G5.3, T03F7.5, T04B2.3, T04C12.9,
T05B9.2, T05C1.2, T06A10.106, T06G6.3, T10G3.1, T10G3.8, T21C9.11, T22C8.1, tax-2, tax-4, tbb-4, tbca-1, tbcb-1, tmem-107, tmem-218, tmem-231, trf-2, tsp-4, tsp-5, twk-10, twk-17, unc-13, unc-24, unc-62, vha-18,
viln-1, wdr-60, Y102A11A.9, Y17D7B.10, Y32G9B.1, Y37E11AL.1, Y42A5A.1, Y43F8C.24, Y44A6D.7, Y45G5AM.6, Y51H4A.1, Y51H7C.3, Y54G11A.1, Y57G11C.36, Y60A3A.23, Y62H9A.14, Y73B3B.5, Y7A5A.3, ZK1067.4, ZK1320.13, ZK154.1, ZK470.14, ZK54.3, ZK616.1, ZK675.4,
ZK813.5, ZK863.1, znf-474

Structure: RIPL
Ring/pharynx interneuron, only direct connection between pharynx and ring
Identifier: WBbt:0005051
Parent terms: is a head neuron; is a RIP; is a embryonic cell; part of anterior ganglion (post)
